# alcohol metabolic process

Organism: Candida albicans SC5314
Source: Gene Ontology annotations
Aspect: biological process
Evidence codes: IBA biological aspect of ancestor

The chemical reactions and pathways involving alcohols, any of a class of compounds containing one or more hydroxyl groups attached to a saturated carbon atom.

Genes annotated directly (1):
- CAALFM_C602480WA (NADP-dependent alcohol dehydrogenase): involved in, IBA

Further genes annotated to more specific terms (71):
ERG25, SLP2, ERG26, ERG6, HOG1, CAALFM_CR09110CA, KCS1, GUT1, ARE2, SMF12, LCB2, ERG251, DAP1, CWH8, IDH1, ERG2, CAALFM_CR08640CA, THI6, ERG7, INO1, CAALFM_C100470CA, RHR2, THI13, CAALFM_C503840WA, CYB5,
THI20, UPC2, ERG11, VIP1, CAALFM_C406360CA, IDP2, ARD, TPI1, ERG5, ERG12, HOS1, ERG27, IFE1, IDP1, DPP3, IDH2, ERG10, CAALFM_C206080CA, ERG13, CAALFM_C401090CA, SRT1, GPD1, DES1, IPK2, ADR1,
DAK2, HMG1, LCB4, ERG24, ERG20, ERG4, IFE2, CAALFM_C504120CA, SLP3, MCR1, ZCF7, CAALFM_C504720CA, ERG8, XYL2, ERG1, RER2, ERG9, PHHB, IPK1, CAALFM_C502220CA, ERG3

Identifier: GO:0006066
Synonyms: alcohol metabolism
Parent terms: is a small molecule metabolic process
Child terms with annotated genes: polyprenol metabolic process (4); polyol metabolic process (25); primary alcohol metabolic process (9); alcohol catabolic process (7); alcohol biosynthetic process (51); secondary alcohol metabolic process (37); fatty alcohol metabolic process (1)
